# NAD(P)H oxidase H2O2-forming activity

Organism: Sus scrofa
Source: Gene Ontology annotations
Aspect: molecular function
Evidence codes: EXP inferred from experiment; IBA biological aspect of ancestor; IEA electronic annotation; ISS sequence or structural similarity

Catalysis of the reaction: NAD(P)H + H+ + O2 = NAD(P)+ + H2O2.

Genes annotated directly (7):
- NOX4 (NADPH oxidase 4): enables, IEA; IBA
- MICAL1 (microtubule associated monooxygenase, calponin and LIM domain containing 1): enables, IEA
- DUOX1 (dual oxidase 1): enables, IEA; IBA; ISS
- FMO5 (flavin containing dimethylaniline monoxygenase 5): enables, IEA
- PYROXD1 (pyridine nucleotide-disulphide oxidoreductase domain 1): enables, IEA
- DUOX2 (dual oxidase 2): enables, EXP PMID:15972824; IEA; IBA
- KMO (kynurenine 3-monooxygenase): enables, ISS; IEA

Genes annotated directly: enables, IBA (4):
AIFM1 CYBB NOX1 NOX3

Identifier: GO:0016174
Parent terms: is a oxidoreductase activity, acting on NAD(P)H, oxygen as acceptor
